Organism: Gallus gallus
Source: miEAA, GO Annotations indirect mature

microRNAs (1):
- gga-miR-375

microRNA set: transcription corepressor activity (GO:0003714)
